Organism: Homo sapiens
Source: Harmonizome dataset GO Biological Process Annotations 2015 (part 3 of 3)
Set type: biological process

Genes, continued:
RBCK1, RBFA, RBFOX1, RBFOX2, RBFOX3, RBKS, RBL1, RBL2, RBM10, RBM11, RBM15B, RBM17, RBM20, RBM22, RBM23, RBM25, RBM26, RBM27, RBM28, RBM3, RBM38, RBM39, RBM4, RBM4B, RBM5,
RBM6, RBM8A, RBMS1, RBMS2, RBMX, RBMY1A1, RBMY1B, RBMY1D, RBMY1E, RBP1, RBP2, RBP3, RBP4, RBPJ, RBPJL, RBPMS, RBX1, RC3H1, RC3H2, RCBTB1, RCE1, RCHY1, RCL1, RCOR1, RCOR2,
RCOR3, RDH10, RDH11, RDH12, RDH16, RDH5, RDH8, RDM1, REC114, REC8, RECQL, RECQL4, RECQL5, REL, RELA, RELB, RELN, REN, RENBP, REP15, REPIN1, RERE, REST, RET, RETSAT,
REV1, REV3L, REXO1, REXO2, REXO4, RFC1, RFC2, RFC3, RFC4, RFC5, RFFL, RFK, RFT1, RFWD3, RFX1, RFX2, RFX3, RFX4, RFX5, RFX6, RFX8, RFXANK, RGCC, RGL1, RGN,
RGR, RGS12, RHBDD1, RHBDD2, RHBDD3, RHBDF1, RHBDF2, RHBDL1, RHBDL2, RHBDL3, RHNO1, RHO, RHOXF1, RIC3, RICTOR, RIDA, RIMKLA, RIMKLB, RING1, RIOK1, RIOK2, RIOK3, RIOX1, RIOX2, RIPK1,
RIPK2, RIPK3, RIPPLY1, RIPPLY3, RLBP1, RLF, RLIM, RMI1, RMI2, RMND1, RNASE1, RNASE11, RNASE2, RNASE3, RNASE4, RNASE6, RNASE7, RNASE8, RNASEH1, RNASEH2A, RNASEH2B, RNASEH2C, RNASEK, RNASEL, RNASET2,
RNF10, RNF103, RNF11, RNF111, RNF114, RNF115, RNF121, RNF123, RNF125, RNF126, RNF128, RNF13, RNF130, RNF133, RNF135, RNF138, RNF139, RNF14, RNF141, RNF144A, RNF144B, RNF146, RNF149, RNF151, RNF152,
RNF167, RNF168, RNF169, RNF170, RNF175, RNF180, RNF181, RNF182, RNF185, RNF187, RNF19A, RNF19B, RNF2, RNF20, RNF208, RNF212, RNF213, RNF216, RNF217, RNF220, RNF25, RNF31, RNF34, RNF38, RNF4,
RNF40, RNF41, RNF43, RNF5, RNF6, RNF7, RNF8, RNGTT, RNH1, RNLS, RNMT, RNPC3, RNPEP, RNPEPL1, RNPS1, RO60, ROBO1, ROCK1, ROCK2, ROR1, ROR2, RORA, RORC, ROS1, RP2,
RP9, RPA1, RPA2, RPA3, RPA4, RPAIN, RPAP1, RPAP2, RPE, RPE65, RPEL1, RPF1, RPF2, RPIA, RPL10, RPL10A, RPL10L, RPL11, RPL12, RPL13, RPL13A, RPL14, RPL15, RPL18, RPL18A,
RPL19, RPL21, RPL22, RPL22L1, RPL23, RPL23A, RPL24, RPL26, RPL26L1, RPL27, RPL27A, RPL28, RPL29, RPL3, RPL30, RPL31, RPL32, RPL34, RPL35, RPL35A, RPL36, RPL36A, RPL36AL, RPL37, RPL37A,
RPL38, RPL39, RPL39L, RPL3L, RPL4, RPL41, RPL5, RPL6, RPL7, RPL7A, RPL8, RPL9, RPLP0, RPLP1, RPLP2, RPN1, RPN2, RPP21, RPP25, RPP30, RPP38, RPP40, RPRD1A, RPRD1B, RPS10,
RPS11, RPS12, RPS13, RPS14, RPS15, RPS15A, RPS16, RPS17, RPS18, RPS19, RPS2, RPS20, RPS21, RPS23, RPS24, RPS25, RPS27, RPS27A, RPS27L, RPS28, RPS29, RPS3, RPS3A, RPS4X, RPS4Y1,
RPS4Y2, RPS5, RPS6, RPS6KA1, RPS6KA2, RPS6KA3, RPS6KA4, RPS6KA5, RPS6KA6, RPS6KB1, RPS6KB2, RPS6KC1, RPS6KL1, RPS7, RPS8, RPS9, RPSA, RPUSD1, RPUSD2, RPUSD3, RPUSD4, RRAGC, RRBP1, RREB1, RRH,
RRM1, RRM2, RRM2B, RRN3, RRP1, RRP1B, RRP36, RRP7A, RRP8, RRP9, RSAD1, RSF1, RSRC1, RTCA, RTCB, RTEL1, RTF1, RTRAF, RUNX1, RUNX1T1, RUNX2, RUNX3, RUSC1, RUVBL1, RUVBL2,
RXRA, RXRB, RXRG, RXYLT1, RYBP, RYK, S100A8, S100A9, SACM1L, SACS, SAE1, SAFB, SAFB2, SALL1, SALL2, SALL3, SALL4, SAMD4B, SAMD8, SAMHD1, SAMM50, SAMTOR, SAP130, SAP18, SAP25,
SAP30, SAP30BP, SAP30L, SAR1B, SARNP, SARS1, SARS2, SART1, SART3, SASH1, SAT1, SAT2, SATB1, SATB2, SBDS, SBF1, SBK1, SBK2, SBK3, SBNO2, SC5D, SCAF1, SCAF11, SCAF8, SCAI,
SCAND1, SCAND3, SCAP, SCARB1, SCARF1, SCD, SCD5, SCG5, SCLY, SCMH1, SCML1, SCML2, SCML4, SCP2, SCPEP1, SCRN1, SCRN2, SCRN3, SCRT1, SCRT2, SCX, SCYL1, SCYL2, SCYL3, SDC1,
SDC2, SDC3, SDC4, SDF2, SDF2L1, SDHA, SDHAF2, SDHB, SDHC, SDHD, SDR16C5, SDR42E1, SDS, SDSL, SEC11A, SEC11C, SEC13, SEC14L2, SEC23A, SEC24A, SEC24B, SEC24C, SEC24D, SEC31A, SEC61B,
SEC61G, SECISBP2, SEH1L, SEL1L, SELENOF, SELENOI, SELENOS, SELENOT, SEM1, SENP1, SENP2, SENP3, SENP5, SENP6, SENP7, SENP8, SEPHS1, SEPHS2, SEPSECS, SERAC1, SERINC1, SERINC2, SERINC3, SERINC4, SERINC5,
SERP1, SERPINA6, SERPINE1, SERPING1, SERPINH1, SERTAD1, SERTAD2, SERTAD3, SESN2, SET, SETD1A, SETD1B, SETD2, SETD3, SETD6, SETD7, SETDB1, SETDB2, SETMAR, SETSIP, SETX, SF1, SF3A1, SF3A2, SF3A3,
SF3B1, SF3B2, SF3B3, SF3B4, SF3B5, SF3B6, SFMBT1, SFPQ, SFR1, SFRP1, SFSWAP, SFTPB, SGF29, SGK1, SGK2, SGMS1, SGMS2, SGPL1, SGPP1, SGPP2, SGSH, SH3RF1, SH3RF2, SH3YL1, SHARPIN,
SHC1, SHH, SHMT1, SHMT2, SHOX, SHPK, SHPRH, SI, SIAE, SIAH1, SIAH2, SIAH3, SIK2, SIK3, SIL1, SIM1, SIM2, SIN3A, SIN3B, SIRT1, SIRT2, SIRT3, SIRT4, SIRT5, SIRT6,
SIRT7, SIX1, SIX3, SIX4, SIX5, SKI, SKIC8, SKIL, SKOR1, SKOR2, SKP1, SKP2, SLBP, SLC10A1, SLC10A2, SLC11A1, SLC11A2, SLC16A1, SLC16A11, SLC16A3, SLC16A8, SLC16A9, SLC17A1, SLC17A3, SLC17A5,
SLC19A1, SLC19A2, SLC19A3, SLC1A3, SLC22A11, SLC22A12, SLC22A4, SLC23A1, SLC23A2, SLC25A1, SLC25A10, SLC25A11, SLC25A12, SLC25A13, SLC25A15, SLC25A16, SLC25A17, SLC25A2, SLC25A20, SLC25A21, SLC25A25, SLC25A32, SLC25A33, SLC25A38, SLC25A39,
SLC25A6, SLC26A1, SLC26A2, SLC27A1, SLC27A2, SLC27A3, SLC27A4, SLC27A5, SLC27A6, SLC28A1, SLC28A2, SLC29A1, SLC29A2, SLC2A1, SLC2A2, SLC2A3, SLC2A4, SLC2A4RG, SLC2A5, SLC2A8, SLC2A9, SLC30A5, SLC30A6, SLC30A7, SLC30A8,
SLC30A9, SLC34A1, SLC35A1, SLC35A2, SLC35A3, SLC35B2, SLC35B3, SLC35C1, SLC35D1, SLC35D2, SLC35H1, SLC37A4, SLC3A1, SLC3A2, SLC44A1, SLC44A2, SLC44A3, SLC44A4, SLC44A5, SLC45A2, SLC46A1, SLC50A1, SLC52A3, SLC5A1, SLC5A2,
SLC5A5, SLC5A6, SLC5A7, SLC66A3, SLC6A14, SLC6A3, SLC6A6, SLC6A8, SLC7A2, SLC7A4, SLC7A5, SLC7A6, SLC7A7, SLC7A8, SLC9A1, SLCO1A2, SLCO1B1, SLCO1B3, SLIRP, SLK, SLTM, SLU7, SLX4, SMAD1, SMAD2,
SMAD3, SMAD4, SMAD5, SMAD6, SMAD7, SMAD9, SMARCA1, SMARCA2, SMARCA4, SMARCA5, SMARCAD1, SMARCAL1, SMARCB1, SMARCC1, SMARCC2, SMARCD2, SMARCD3, SMC1A, SMC2, SMC3, SMC4, SMC5, SMC6, SMG1, SMG5,
SMG6, SMG7, SMG8, SMG9, SMNDC1, SMOX, SMPD1, SMPD2, SMPD3, SMPD4, SMPDL3A, SMPDL3B, SMS, SMUG1, SMURF1, SMURF2, SMYD1, SMYD2, SMYD3, SNAI2, SNAI3, SNAPC1, SNAPC2, SNAPC3, SNAPC4,
SNAPC5, SNCA, SNCAIP, SNCB, SND1, SNF8, SNIP1, SNRK, SNRNP200, SNRNP25, SNRNP27, SNRNP35, SNRNP40, SNRNP48, SNRNP70, SNRPA, SNRPA1, SNRPB, SNRPB2, SNRPC, SNRPD1, SNRPD2, SNRPD3, SNRPE, SNRPF,
SNRPG, SNRPN, SNU13, SNUPN, SNW1, SNX1, SNX17, SNX25, SNX3, SOAT1, SOAT2, SOCS1, SOCS2, SOCS3, SOCS4, SOCS5, SOCS6, SOCS7, SOD1, SOD2, SOHLH1, SON, SORD, SORL1, SOX1,
SOX10, SOX11, SOX12, SOX13, SOX14, SOX15, SOX17, SOX18, SOX2, SOX21, SOX3, SOX30, SOX4, SOX5, SOX6, SOX7, SOX8, SOX9, SP1, SP100, SP110, SP2, SP3, SP4, SP5,
SP6, SP7, SP8, SP9, SPACA3, SPAM1, SPATA18, SPATA22, SPATA24, SPCS1, SPCS2, SPCS3, SPDEF, SPEG, SPEN, SPG7, SPHAR, SPHK1, SPHK2, SPI1, SPIB, SPIC, SPIDR, SPIN1, SPNS2,
SPO11, SPOCD1, SPOCK2, SPOCK3, SPON1, SPOP, SPOPL, SPPL2A, SPPL2B, SPPL2C, SPPL3, SPR, SPRR1A, SPRR1B, SPRR3, SPRR4, SPRTN, SPSB1, SPSB2, SPSB3, SPSB4, SPTA1, SPTB, SPTBN1, SPTLC1,
SPTLC2, SPTLC3, SPTSSA, SPTSSB, SPZ1, SQLE, SQOR, SQSTM1, SRA1, SRBD1, SRC, SRCAP, SRD5A1, SRD5A2, SRD5A3, SREBF1, SREBF2, SREK1, SREK1IP1, SRF, SRFBP1, SRGN, SRI, SRM, SRMS,
SRP14, SRP19, SRP54, SRP68, SRP72, SRP9, SRPK1, SRPK2, SRPK3, SRPRA, SRPRB, SRR, SRRM1, SRRM2, SRRM4, SRRT, SRSF1, SRSF10, SRSF11, SRSF2, SRSF3, SRSF4, SRSF5, SRSF6, SRSF7,
SRSF8, SRSF9, SRY, SS18, SS18L1, SSB, SSBP1, SSBP3, SSH1, SSH2, SSH3, SSR1, SSR2, SSR3, SSR4, SSRP1, SSTR4, SSU72, SSX1, SSX3, SSX5, SSX7, ST13, ST14, ST18,
ST3GAL1, ST3GAL2, ST3GAL3, ST3GAL4, ST3GAL5, ST3GAL6, ST6GAL1, ST6GAL2, ST6GALNAC1, ST6GALNAC2, ST6GALNAC3, ST6GALNAC4, ST6GALNAC5, ST6GALNAC6, ST8SIA1, ST8SIA2, ST8SIA3, ST8SIA4, ST8SIA5, ST8SIA6, STAB2, STAMBP, STAMBPL1, STAR, STARD3,
STARD5, STAT1, STAT2, STAT3, STAT4, STAT5A, STAT5B, STAT6, STK10, STK11, STK16, STK17A, STK17B, STK24, STK25, STK26, STK3, STK31, STK32A, STK32B, STK32C, STK33, STK35, STK36, STK38,
STK38L, STK39, STK4, STK40, STKLD1, STN1, STOML2, STRA13, STRA6, STRA8, STRADA, STRADB, STS, STT3A, STT3B, STUB1, STX1A, STYK1, STYX, STYXL1, STYXL2, SUB1, SUCLA2, SUCLG1, SUCLG2,
SUDS3, SUFU, SUGP1, SUGP2, SULF1, SULF2, SULT1A1, SULT1A2, SULT1B1, SULT1C2, SULT1C4, SULT1E1, SULT2A1, SULT2B1, SULT4A1, SUMF1, SUMF2, SUMO1, SUMO2, SUMO3, SUMO4, SUOX, SUPT16H, SUPT3H, SUPT4H1,
SUPT5H, SUPT6H, SUPT7L, SUPV3L1, SURF1, SUSD4, SUV39H1, SUV39H2, SUZ12, SWAP70, SWI5, SWSAP1, SYCE3, SYCP1, SYF2, SYK, SYMPK, SYNCRIP, SYNJ1, SYNJ2, SYVN1, TAAR1, TADA1, TADA2A, TADA2B,
TADA3, TAF1, TAF10, TAF11, TAF12, TAF13, TAF1A, TAF1B, TAF1C, TAF1D, TAF1L, TAF2, TAF3, TAF4, TAF4B, TAF5, TAF5L, TAF6, TAF6L, TAF7, TAF8, TAF9, TAF9B, TAFAZZIN, TAL1,
TAL2, TALDO1, TAMM41, TAOK1, TAOK2, TAOK3, TAPBP, TARBP1, TARBP2, TARDBP, TARS1, TARS2, TARS3, TASP1, TAT, TATDN1, TATDN2, TATDN3, TBC1D10A, TBCA, TBCB, TBCC, TBCD, TBCE, TBCK,
TBK1, TBL1X, TBL1XR1, TBL1Y, TBL3, TBP, TBPL1, TBPL2, TBR1, TBX1, TBX10, TBX15, TBX18, TBX19, TBX2, TBX20, TBX21, TBX22, TBX3, TBX4, TBX5, TBX6, TBXAS1, TBXT, TCEA1,
TCEA2, TCEA3, TCEAL1, TCEAL2, TCEAL3, TCEAL4, TCEAL5, TCEAL7, TCEAL8, TCEANC, TCEANC2, TCERG1, TCF12, TCF15, TCF19, TCF20, TCF21, TCF24, TCF25, TCF3, TCF4, TCF7, TCF7L1, TCF7L2, TCFL5,
TCIRG1, TCN1, TCN2, TCOF1, TCP1, TCP10L, TDG, TDO2, TDP1, TDP2, TDRD1, TDRD12, TDRD5, TDRD6, TDRD9, TDRKH, TEAD1, TEAD2, TEAD3, TEAD4, TEC, TECR, TECRL, TEF, TEFM,
TEK, TENM1, TENM3, TENM4, TENT2, TENT4A, TENT4B, TEP1, TERF1, TERF2, TERF2IP, TERT, TESC, TESK1, TESK2, TET1, TET2, TET3, TEX11, TEX12, TEX14, TEX2, TFAM, TFAP2A, TFAP2B,
TFAP2C, TFAP2D, TFAP2E, TFAP4, TFB1M, TFB2M, TFCP2, TFCP2L1, TFDP1, TFDP2, TFDP3, TFE3, TFEB, TFEC, TFF1, TFIP11, TFPI, TFPT, TG, TGDS, TGFB1, TGFB1I1, TGFB2, TGFBR1, TGFBR2,
TGFBR3, TGIF1, TGIF2LX, TGIF2LY, TGM1, TGM2, TGM3, TGM4, TGM5, TGM6, TGM7, TGS1, TH, THAP1, THAP11, THAP7, THAP9, THBS1, THEM4, THEM5, THG1L, THNSL1, THNSL2, THOC1, THOC2,
THOC3, THOC5, THOC6, THOC7, THOP1, THRA, THRAP3, THRB, THRSP, THSD4, THTPA, TIAM2, TICRR, TIE1, TIMELESS, TIMM10, TIMM10B, TIMM13, TIMM17A, TIMM17B, TIMM21, TIMM22, TIMM23, TIMM44, TIMM50,
TIMM8A, TIMM8B, TIMM9, TINAG, TINAGL1, TINF2, TIPARP, TIPIN, TJP2, TK1, TK2, TKFC, TKT, TKTL1, TLCD3B, TLE1, TLE2, TLE3, TLE4, TLE5, TLK1, TLK2, TLL1, TLL2, TLN1,
TLR2, TLR3, TLR4, TLR7, TLR9, TLX2, TM7SF2, TMEM115, TMEM129, TMEM14C, TMEM165, TMEM18, TMEM59, TMEM67, TMEM86B, TMF1, TMLHE, TMPRSS11A, TMPRSS11B, TMPRSS11D, TMPRSS11E, TMPRSS11F, TMPRSS12, TMPRSS13, TMPRSS15,
TMPRSS2, TMPRSS3, TMPRSS4, TMPRSS5, TMPRSS6, TMPRSS7, TMPRSS9, TMX1, TMX3, TMX4, TNF, TNFAIP1, TNFAIP3, TNFRSF10A, TNFRSF10B, TNFRSF1A, TNFRSF21, TNFSF10, TNFSF13, TNFSF15, TNFSF4, TNIK, TNIP1, TNIP2, TNK1,
TNK2, TNKS, TNKS2, TNP1, TNPO1, TNRC6A, TNRC6B, TNRC6C, TNS2, TNXB, TOM1L1, TOMM20, TOMM22, TOMM40, TOMM5, TOMM6, TOMM7, TOMM70, TONSL, TOP1, TOP1MT, TOP2A, TOP2B, TOP3A, TOP3B,
TOPBP1, TOPORS, TOR1A, TOR1B, TOR2A, TOR3A, TOR4A, TOX2, TOX3, TP53, TP53BP1, TP53I3, TP53INP1, TP53INP2, TP53RK, TP63, TP73, TPGS1, TPH1, TPH2, TPI1, TPK1, TPMT, TPO, TPP1,
TPP2, TPR, TPRA1, TPRKB, TPSAB1, TPSD1, TPSG1, TPST1, TPST2, TPTE, TPTE2, TRA2A, TRA2B, TRABD2A, TRABD2B, TRADD, TRAF2, TRAF3, TRAF4, TRAF5, TRAF6, TRAF7, TRAIP, TRAK1, TRAK2,
TRAM1, TRAM2, TRAP1, TRAPPC12, TRAPPC2, TRDMT1, TREH, TREM1, TRERF1, TREX1, TREX2, TRH, TRHDE, TRIB1, TRIB2, TRIB3, TRIM11, TRIM13, TRIM16, TRIM17, TRIM2, TRIM21, TRIM22, TRIM23, TRIM24,
TRIM25, TRIM27, TRIM28, TRIM29, TRIM3, TRIM31, TRIM32, TRIM33, TRIM36, TRIM37, TRIM38, TRIM39, TRIM4, TRIM40, TRIM41, TRIM5, TRIM56, TRIM58, TRIM62, TRIM63, TRIM68, TRIM69, TRIM71, TRIM8, TRIM9,
TRIML1, TRIML2, TRIO, TRIOBP, TRIP11, TRIP12, TRIP13, TRIP4, TRIP6, TRIT1, TRMT1, TRMT10A, TRMT10C, TRMT11, TRMT112, TRMT13, TRMT1L, TRMT2A, TRMT2B, TRMT44, TRMT5, TRMT6, TRMT61A, TRMT61B, TRMT9B,
TRMU, TRNAU1AP, TRNP1, TRNT1, TRPC1, TRPC4AP, TRPM4, TRPM6, TRPM7, TRPS1, TRPT1, TRRAP, TRUB1, TRUB2, TSC22D1, TSC22D4, TSEN15, TSEN2, TSEN34, TSEN54, TSFM, TSG101, TSHB, TSHZ1, TSHZ2,
TSHZ3, TSLIG1, TSN, TSNAX, TSPAN14, TSPAN15, TSPAN17, TSPAN33, TSPAN5, TSPO, TSPYL2, TSR2, TSR3, TSSK1B, TSSK2, TSSK3, TSSK4, TSSK6, TST, TTBK1, TTBK2, TTC1, TTC3, TTC5, TTC9B,
TTF1, TTF2, TTK, TTL, TTLL1, TTLL10, TTLL11, TTLL12, TTLL2, TTLL3, TTLL4, TTLL5, TTLL6, TTLL7, TTLL9, TTN, TTPA, TTR, TUB, TUBA1A, TUBA1B, TUBA1C, TUBA4A, TUBB1, TUBB2A,
TUBB2B, TUBB3, TUBB4A, TUBB4B, TUBB6, TUFM, TULP4, TUSC3, TUT1, TUT4, TUT7, TWIST1, TWIST2, TWNK, TXK, TXLNG, TXN, TXN2, TXNDC11, TXNDC2, TXNDC5, TXNDC8, TXNIP, TXNL1, TXNL4A,
TXNRD1, TYK2, TYMP, TYMS, TYR, TYRO3, TYRP1, TYSND1, TYW1, TYW1B, TYW2, TYW3, TYW5, U2AF1L4, U2AF2, U2SURP, UAP1, UBA1, UBA2, UBA3, UBA5, UBA52, UBA6, UBA7, UBAC1,
UBAP1, UBASH3B, UBB, UBC, UBD, UBE2A, UBE2B, UBE2C, UBE2D1, UBE2D2, UBE2D3, UBE2D4, UBE2E1, UBE2E2, UBE2E3, UBE2F, UBE2G1, UBE2G2, UBE2H, UBE2I, UBE2J1, UBE2J2, UBE2K, UBE2L3, UBE2L6,
UBE2M, UBE2N, UBE2NL, UBE2O, UBE2Q1, UBE2Q2, UBE2QL1, UBE2R2, UBE2S, UBE2T, UBE2U, UBE2V2, UBE2W, UBE2Z, UBE3A, UBE3B, UBE3C, UBE3D, UBE4A, UBE4B, UBIAD1, UBL4A, UBL5, UBOX5, UBP1,
UBR1, UBR2, UBR3, UBR4, UBR5, UBR7, UBTF, UBXN1, UBXN11, UBXN2A, UBXN2B, UBXN8, UCHL1, UCHL3, UCHL5, UCK1, UCK2, UCKL1, UCN2, UCP3, UEVLD, UFC1, UFD1, UFL1, UFM1,
UFSP1, UFSP2, UGCG, UGDH, UGGT1, UGGT2, UGP2, UGT1A1, UGT1A10, UGT1A3, UGT1A4, UGT1A5, UGT1A6, UGT1A7, UGT1A8, UGT1A9, UGT2A3, UGT2B10, UGT2B11, UGT2B15, UGT2B17, UGT2B28, UGT2B4, UGT2B7, UGT3A1,
UGT3A2, UGT8, UHMK1, UHRF1, UHRF2, UIMC1, ULK1, ULK2, ULK3, ULK4, UMPS, UNC13A, UNC45A, UNC45B, UNC5CL, UNCX, UNG, UNKL, UPB1, UPF1, UPF2, UPF3A, UPF3B, UPP1, UPP2,
UPRT, UQCRB, UQCRC1, UQCRC2, UQCRH, URAD, URI1, URM1, UROC1, UROD, UROS, USB1, USE1, USF1, USF2, USP1, USP10, USP11, USP12, USP13, USP14, USP15, USP16, USP17L1, USP17L10,
USP17L11, USP17L12, USP17L13, USP17L17, USP17L18, USP17L19, USP17L2, USP17L20, USP17L21, USP17L22, USP17L3, USP17L4, USP17L5, USP17L7, USP17L8, USP18, USP19, USP2, USP20, USP21, USP22, USP24, USP25, USP26, USP27X,
USP28, USP29, USP3, USP30, USP31, USP32, USP33, USP34, USP35, USP36, USP37, USP38, USP39, USP4, USP40, USP42, USP43, USP44, USP45, USP46, USP47, USP48, USP49, USP5, USP50,
USP51, USP53, USP54, USP6, USP7, USP8, USP9X, USP9Y, USPL1, UST, UTF1, UTP11, UTP14A, UTP14C, UTP15, UTP18, UTP20, UTP23, UTP25, UTP3, UTP4, UTP6, UTY, UVRAG, UVSSA,
UXS1, UXT, VAC14, VAMP2, VAPA, VAPB, VARS1, VARS2, VAX1, VAX2, VBP1, VCAM1, VCAN, VCP, VCPIP1, VCPKMT, VDR, VEGFB, VEZF1, VGLL1, VGLL2, VGLL3, VGLL4, VHL, VIPAS39,
VIRMA, VKORC1, VKORC1L1, VLDLR, VNN1, VNN2, VOPP1, VPS25, VPS28, VPS36, VPS37A, VPS37B, VPS37C, VPS37D, VPS4A, VPS4B, VPS72, VPS9D1, VRK1, VRK2, VRK3, VRTN, VSIG4, VSX1, VSX2,
VWF, WAC, WARS1, WARS2, WASL, WBP11, WBP4, WDHD1, WDR12, WDR3, WDR33, WDR36, WDR4, WDR45, WDR45B, WDR46, WDR48, WDR5, WDR55, WDR74, WDR77, WDR82, WDR83, WDSUB1, WDTC1,
WEE1, WEE2, WFDC2, WFS1, WHR1, WIPI1, WIPI2, WNK1, WNK2, WNK3, WNK4, WNT1, WNT10B, WNT11, WNT4, WNT5A, WRN, WRNIP1, WSB1, WSB2, WT1, WTAP, WTIP, WWC1, WWOX,
WWP1, WWP2, WWTR1, XAB2, XBP1, XDH, XIAP, XPA, XPC, XPNPEP1, XPNPEP2, XPNPEP3, XPO1, XPO5, XRCC1, XRCC2, XRCC3, XRCC4, XRCC5, XRCC6, XRN1, XRN2, XYLB, XYLT1, XYLT2,
YAF2, YAP1, YARS1, YARS2, YBEY, YBX1, YBX2, YBX3, YDJC, YEATS2, YEATS4, YES1, YIF1A, YLPM1, YME1L1, YOD1, YTHDC2, YWHAB, YWHAH, YWHAZ, YY1, YY1AP1, YY2, ZAP70, ZBED6,
ZBTB1, ZBTB10, ZBTB11, ZBTB12, ZBTB14, ZBTB16, ZBTB17, ZBTB18, ZBTB2, ZBTB20, ZBTB21, ZBTB22, ZBTB24, ZBTB25, ZBTB26, ZBTB3, ZBTB32, ZBTB33, ZBTB34, ZBTB35, ZBTB37, ZBTB38, ZBTB39, ZBTB4, ZBTB40,
ZBTB41, ZBTB42, ZBTB43, ZBTB44, ZBTB45, ZBTB46, ZBTB47, ZBTB48, ZBTB49, ZBTB5, ZBTB6, ZBTB7A, ZBTB7B, ZBTB8A, ZBTB8B, ZBTB9, ZC3H12A, ZC3H12B, ZC3H12C, ZC3H12D, ZC3H3, ZC3H8, ZC3HC1, ZCCHC12, ZCCHC8,
ZCRB1, ZDHHC1, ZDHHC12, ZDHHC14, ZDHHC15, ZDHHC16, ZDHHC17, ZDHHC18, ZDHHC2, ZDHHC20, ZDHHC21, ZDHHC22, ZDHHC23, ZDHHC3, ZDHHC5, ZDHHC6, ZDHHC7, ZDHHC8, ZDHHC9, ZEB1, ZEB2, ZER1, ZFAT, ZFC3H1, ZFHX2,
ZFHX3, ZFHX4, ZFP1, ZFP14, ZFP2, ZFP28, ZFP3, ZFP30, ZFP36, ZFP36L1, ZFP36L2, ZFP37, ZFP41, ZFP42, ZFP57, ZFP62, ZFP64, ZFP69, ZFP69B, ZFP82, ZFP90, ZFP91, ZFP92, ZFPM1, ZFPM2,
ZFX, ZFY, ZFYVE26, ZFYVE9, ZGLP1, ZGPAT, ZHX1, ZHX2, ZHX3, ZIC1, ZIC2, ZIC3, ZIK1, ZIM2, ZIM3, ZKSCAN1, ZKSCAN2, ZKSCAN3, ZKSCAN4, ZKSCAN5, ZKSCAN7, ZKSCAN8, ZMAT5, ZMIZ1, ZMIZ2,
ZMPSTE24, ZMYM2, ZMYND11, ZMYND15, ZNF10, ZNF100, ZNF101, ZNF107, ZNF112, ZNF114, ZNF117, ZNF12, ZNF121, ZNF124, ZNF132, ZNF133, ZNF134, ZNF135, ZNF136, ZNF138, ZNF14, ZNF140, ZNF141, ZNF142, ZNF143,
ZNF148, ZNF154, ZNF155, ZNF157, ZNF16, ZNF160, ZNF165, ZNF169, ZNF17, ZNF174, ZNF175, ZNF18, ZNF180, ZNF181, ZNF182, ZNF184, ZNF189, ZNF19, ZNF195, ZNF197, ZNF2, ZNF20, ZNF200, ZNF202, ZNF205,
ZNF208, ZNF211, ZNF212, ZNF213, ZNF214, ZNF215, ZNF217, ZNF219, ZNF22, ZNF221, ZNF222, ZNF223, ZNF224, ZNF225, ZNF226, ZNF227, ZNF229, ZNF23, ZNF230, ZNF232, ZNF233, ZNF234, ZNF235, ZNF236, ZNF239,
ZNF24, ZNF248, ZNF25, ZNF250, ZNF251, ZNF253, ZNF254, ZNF256, ZNF257, ZNF26, ZNF260, ZNF263, ZNF264, ZNF266, ZNF267, ZNF268, ZNF273, ZNF274, ZNF275, ZNF276, ZNF277, ZNF28, ZNF280A, ZNF280B, ZNF280C,
ZNF280D, ZNF281, ZNF282, ZNF283, ZNF284, ZNF285, ZNF286A, ZNF286B, ZNF287, ZNF292, ZNF296, ZNF3, ZNF30, ZNF300, ZNF302, ZNF304, ZNF311, ZNF316, ZNF317, ZNF318, ZNF319, ZNF32, ZNF320, ZNF322, ZNF324,
ZNF324B, ZNF326, ZNF329, ZNF331, ZNF333, ZNF334, ZNF335, ZNF337, ZNF33A, ZNF33B, ZNF34, ZNF341, ZNF343, ZNF345, ZNF347, ZNF35, ZNF350, ZNF354A, ZNF354B, ZNF354C, ZNF358, ZNF362, ZNF366, ZNF367, ZNF37A,
ZNF382, ZNF383, ZNF384, ZNF385A, ZNF391, ZNF394, ZNF395, ZNF396, ZNF397, ZNF398, ZNF404, ZNF407, ZNF408, ZNF41, ZNF410, ZNF414, ZNF415, ZNF416, ZNF417, ZNF418, ZNF419, ZNF420, ZNF423, ZNF425, ZNF426,
ZNF429, ZNF43, ZNF430, ZNF431, ZNF432, ZNF433, ZNF436, ZNF438, ZNF439, ZNF44, ZNF440, ZNF441, ZNF442, ZNF443, ZNF444, ZNF445, ZNF446, ZNF449, ZNF45, ZNF451, ZNF454, ZNF460, ZNF461, ZNF462, ZNF467,
ZNF468, ZNF469, ZNF470, ZNF471, ZNF473, ZNF479, ZNF48, ZNF480, ZNF483, ZNF484, ZNF485, ZNF486, ZNF488, ZNF490, ZNF491, ZNF492, ZNF493, ZNF496, ZNF497, ZNF500, ZNF501, ZNF502, ZNF503, ZNF506, ZNF507,
ZNF510, ZNF511, ZNF512, ZNF512B, ZNF513, ZNF514, ZNF516, ZNF517, ZNF518A, ZNF518B, ZNF519, ZNF521, ZNF524, ZNF526, ZNF527, ZNF528, ZNF529, ZNF530, ZNF532, ZNF534, ZNF536, ZNF540, ZNF541, ZNF543, ZNF544,
ZNF546, ZNF547, ZNF548, ZNF549, ZNF550, ZNF551, ZNF552, ZNF554, ZNF555, ZNF556, ZNF557, ZNF558, ZNF559, ZNF560, ZNF561, ZNF562, ZNF563, ZNF564, ZNF565, ZNF566, ZNF567, ZNF568, ZNF569, ZNF57, ZNF570,
ZNF571, ZNF572, ZNF573, ZNF574, ZNF575, ZNF576, ZNF577, ZNF578, ZNF579, ZNF580, ZNF581, ZNF582, ZNF583, ZNF584, ZNF585A, ZNF585B, ZNF586, ZNF587, ZNF592, ZNF593, ZNF594, ZNF596, ZNF597, ZNF599, ZNF600,
ZNF605, ZNF606, ZNF607, ZNF610, ZNF611, ZNF613, ZNF614, ZNF615, ZNF616, ZNF618, ZNF619, ZNF620, ZNF621, ZNF623, ZNF624, ZNF625, ZNF626, ZNF627, ZNF628, ZNF629, ZNF630, ZNF638, ZNF639, ZNF641, ZNF644,
ZNF646, ZNF648, ZNF649, ZNF652, ZNF653, ZNF654, ZNF655, ZNF658, ZNF660, ZNF662, ZNF664, ZNF665, ZNF667, ZNF668, ZNF669, ZNF670, ZNF671, ZNF672, ZNF674, ZNF675, ZNF676, ZNF677, ZNF679, ZNF680, ZNF681,
ZNF682, ZNF683, ZNF684, ZNF687, ZNF688, ZNF689, ZNF69, ZNF692, ZNF696, ZNF697, ZNF699, ZNF7, ZNF70, ZNF700, ZNF701, ZNF703, ZNF705A, ZNF705D, ZNF705G, ZNF707, ZNF708, ZNF709, ZNF71, ZNF710, ZNF711,
ZNF713, ZNF714, ZNF716, ZNF718, ZNF721, ZNF726, ZNF727, ZNF729, ZNF730, ZNF732, ZNF735, ZNF736, ZNF737, ZNF74, ZNF740, ZNF746, ZNF749, ZNF750, ZNF75A, ZNF75D, ZNF76, ZNF761, ZNF763, ZNF764, ZNF765,
ZNF766, ZNF768, ZNF77, ZNF770, ZNF771, ZNF772, ZNF773, ZNF774, ZNF775, ZNF776, ZNF777, ZNF778, ZNF780A, ZNF780B, ZNF781, ZNF782, ZNF784, ZNF785, ZNF786, ZNF787, ZNF789, ZNF79, ZNF790, ZNF791, ZNF792,
ZNF793, ZNF799, ZNF8, ZNF80, ZNF800, ZNF805, ZNF808, ZNF81, ZNF812P, ZNF813, ZNF816, ZNF821, ZNF823, ZNF827, ZNF829, ZNF83, ZNF830, ZNF835, ZNF836, ZNF837, ZNF84, ZNF841, ZNF844, ZNF845, ZNF846,
ZNF85, ZNF850, ZNF860, ZNF862, ZNF865, ZNF875, ZNF878, ZNF879, ZNF883, ZNF891, ZNF90, ZNF91, ZNF92, ZNF93, ZNF98, ZNF99, ZNRF1, ZNRF2, ZNRF3, ZPR1, ZRANB1, ZRANB2, ZRANB3, ZRSR2, ZSCAN1,
ZSCAN10, ZSCAN16, ZSCAN18, ZSCAN2, ZSCAN20, ZSCAN21, ZSCAN22, ZSCAN23, ZSCAN25, ZSCAN26, ZSCAN29, ZSCAN30, ZSCAN31, ZSCAN32, ZSCAN4, ZSCAN5A, ZSCAN5B, ZSCAN9, ZSWIM2, ZSWIM7, ZSWIM9, ZXDA, ZXDB, ZXDC, ZZZ3

Set: organic substance metabolic process
The chemical reactions and pathways involving an organic substance, any molecular entity containing carbon. (Gene Ontology, GO_0071704)
Link: http://amigo.geneontology.org/amigo/term/GO:0071704
